# Brooke-Spiegler syndrome

Organism: Homo sapiens
Source: Enrichr library Rare Diseases GeneRIF Gene Lists
Set type: genes associated with a disease
Resource: https://www.ncbi.nlm.nih.gov/gene/about-generif

Genes (12):
CTNNB1 CYLD HIF1A IKBKG MAP2K4 MTOR MYB PLAG1 PTCH1 SMARCE1 TP53 WNT3A
